# PD228736

Organism: Homo sapiens
Source: Probes & Drugs

Targets (4):
- GAA (alpha glucosidase): biochemical pActivity 5.0
- RXFP1 (relaxin family peptide receptor 1): biochemical pActivity 4.55
- MAPT (microtubule associated protein tau): biochemical pActivity 4.78
- TP53 (tumor protein p53): biochemical pActivity 5.6
